Structure: adult mediolateral antennal lobe tract
Species: Drosophila melanogaster
Database: Alliance of Genome Resources curated wild-type expression
Description: Tract that arises from the posterior dorsomedial antennal lobe and shares the same root with the medial antennal lobe tract (mALT) and transverse antennal lobe tract (tALT) (dorsomedial root). It connects the antennal lobe and the lateral horn directly, bypassing the mushroom body main calyx. It contains axons of antennal lobe projection neurons, some of which terminate in the lateral accessory calyx (Yagi et al., 2016). Neuronal fibers of the mlALT run together with the medial antennal lobe tract (mALT) and separate from it at the level of the ventrolateral surface of the fan-shaped body, turn laterally, run below the mushroom body pedunculus and project to the lateral horn. It demarcates the boundaries of the fan-shaped body (anterior region), lateral accessory lobe (posterior region), epaulette (superior region), inferior clamp (anterior-superior region) and mushroom body pedunculus (inferior region). It is formed by axons of the BAla1 (Alv1) lineage (Lovick et al., 2013; Wong et al., 2013).
Identifier: FBbt:00003984
Synonyms: mACT; medial antenno-cerebral tract; medial antennocerebral tract; medial antennocommissural tract; median antenno-cerebral tract; middle antenno-cerebral tract
Parent terms: is a adult antennal lobe tract; part of adult cerebral ganglion

Genes expressed here (1):
- per (period): (adult stage, in situ reporter) PMID:10842219
